RAFOXANIDE
Homo sapiens, DGIdb

Targets (6):
- HTT (huntingtin): DTC
- KAT2A (lysine acetyltransferase 2A): DTC
- KDM4A (lysine demethylase 4A): DTC
- POLK (DNA polymerase kappa): DTC
- RAPGEF3 (Rap guanine nucleotide exchange factor 3): DTC
- TSHR (thyroid stimulating hormone receptor): DTC
